Organism: Mus musculus
Source: Gene Ontology annotations
Aspect: biological process
Evidence codes: IEA electronic annotation; ISO sequence orthology

Genes annotated directly (2):
- Ccl2 (C-C motif chemokine ligand 2): involved in, IEA
- Trem2 (triggering receptor expressed on myeloid cells 2): involved in, IEA; ISO

Genes annotated directly: acts upstream of or within, ISO | involved in, IEA; ISO (4):
- Apoa1 (apolipoprotein A-I)
- Apoa2 (apolipoprotein A-II)
- Apob (apolipoprotein B)
- Apoe (apolipoprotein E)

Further genes annotated to more specific terms (36):
- Tlr6 (toll-like receptor 6)
- Akt1 (Akt serine/threonine kinase 1)
- Casr (calcium-sensing receptor)
- Adtrp (androgen dependent TFPI regulating protein)
- Cd36 (CD36 molecule)
- Mylip (myosin regulatory light chain interacting protein)
- Mia3 (MIA SH3 domain ER export factor 3)
- Tgfb1 (transforming growth factor, beta 1)
- Itgb2 (integrin beta 2)
- Socs5 (suppressor of cytokine signaling 5)
- Hmgcs1 (3-hydroxy-3-methylglutaryl-Coenzyme A synthase 1)
- Cd81 (CD81 antigen)
- Rxra (retinoid X receptor alpha)
- Ticam1 (TIR domain containing adaptor molecule 1)
- Ces1f (carboxylesterase 1F)
- Ces1a (carboxylesterase 1A)
- Itgb1 (integrin beta 1 (fibronectin receptor beta))
- Ces1e (carboxylesterase 1E)
- Cd68 (CD68 antigen)
- Adam17 (a disintegrin and metallopeptidase domain 17)
- Cd9 (CD9 antigen)
- Smpd3 (sphingomyelin phosphodiesterase 3, neutral)
- Srebf2 (sterol regulatory element binding factor 2)
- Ldlr (low density lipoprotein receptor)
- Abcg4 (ATP binding cassette subfamily G member 4)
- Abcg1 (ATP binding cassette subfamily G member 1)
- Pparg (peroxisome proliferator activated receptor gamma)
- Lpl (lipoprotein lipase)
- Cdh13 (cadherin 13)
- Scarb1 (scavenger receptor class B, member 1)
- Syk (spleen tyrosine kinase)
- Npc1 (NPC intracellular cholesterol transporter 1)
- Myd88 (myeloid differentiation primary response gene 88)
- Tlr4 (toll-like receptor 4)
- Fcer1g (Fc receptor, IgE, high affinity I, gamma polypeptide)
- App (amyloid beta precursor protein)

GO term: cellular response to lipoprotein particle stimulus
Any process that results in a change in state or activity of a cell (in terms of movement, secretion, enzyme production, gene expression, etc.) as a result of a lipoprotein particle stimulus.
Identifier: GO:0071402
Parent terms: is a cellular response to stimulus
Child terms with annotated genes: lipoprotein particle mediated signaling (5); cellular response to high density lipoprotein particle stimulus (5); cellular response to low-density lipoprotein particle stimulus (33)
